Organism: Homo sapiens
Source: Harmonizome dataset GeneRIF Biological Term Annotations
Set type: biological term
Association: gene-biological term associations from literature-supported statements describing functions of genes
Measurement: association by literature curation

Genes (8):
MUC5AC MYD88 MAPK1 PAK4 MAPK8 DUSP1 TRAF6 TLR4

Set: myd88traf6erk
